# Ectorhinal area

Organism: Mus musculus
Source: Enrichr library Allen Brain Atlas
Set type: genes expressed above or below the brain average in a brain structure
Resource: http://www.brain-map.org/

Up-regulated or higher (301):
Lrrc32, Ubox5, Kif27, Wdr33, Nmur2, Apbb1ip, Efl1, Snapc5, Usp53, Ascc1, Usp13, Cfap52, Zfp655, Cd300lb, Rbm15b, Crnkl1, Slc30a4, Ercc4, Ftsj3, Sfxn3, Rps27a, Zc3h14, Mstn, Spry4, KIAA1462,
Ppp6c, Nyx, Fam174a, Uncx, Wrap53, KIAA0101, Kpna3, Gpx5, Barx2, Ros1, Bnip3l, Zfp512, Tut1, Drc4, C19ORF81, Cdc14a, Pcnp, C16ORF96, Slc1a2, P4ha3, Rdh10, Sp4, Washc3, Birc7, Tmod4,
Akirin1, Wnt9a, Adcy8, Maf1, Per2, Rhbdf1, Ferd3l, Rundc3b, Pqbp1, Stub1, Phf1, Prdm1, Chac1, Lrwd1, Ptcra, Nudt14, Gpd2, Ecd, Tesmin, Myct1, Ubiad1, Rprd2, Akap1, Strc, Sh3gl3,
Tspan32, C17ORF58, Pitx2, Cth, Dnase2b, Glod4, Agbl1, Cables1, Ralbp1, Polr3h, Ifngr1, Ppp4r3b, Nos3, Prpf39, Plin2, Hs6st3, Cdh20, Jag2, Cdrt4, C16ORF92, Acap1, Xcl1, Otol1, Dbt, Timm8b,
Lrfn4, Usp10, Lysmd4, C4ORF33, ZNF648, Rbfa, Ankrd42, CTRB2, Mmadhc, Msl3, Gosr1, Jsrp1, Mcm7, Crk, Arhgap26, Casp7, Cytl1, Itga2b, Psmg3, Spink5, Tbc1d7, Glis1, Ppp1r15b, Letm2, Gpr21,
Slc10a7, Ahrr, Mindy4, Sfrp4, Polq, Marveld2, C4ORF26, Dusp26, Rxfp1, Eeig1, Arfgap3, Trpv6, Casp4, Crls1, Grpr, Tas1r1, Luzp2, Zfp524, Tox4, Pawr, Lhfpl1, Llgl2, Cenph, Agmat, L3mbtl3,
Sh3bp4, Intu, Dcaf11, Baiap2l2, Podnl1, Tbl1x, Ntsr1, Sec22a, Pex11a, Msc, Ddx42, Gtpbp6, Churc1, Hspa12b, Yme1l1, Tent2, Pik3r5, Lhx2, Nme4, Ubxn2b, Satb1, Cpped1, Cdt1, Ddx25, Nras,
Ptpn9, Ncoa2, Hand1, Angpt1, Pcdhb14, Xab2, Tmem247, Bysl, Obi1, Pik3ap1, Haus2, Efhb, Insm2, Cldn9, Hnrnpul2, Eci2, ZNF449, Slc10a3, Yipf3, Nppc, Chek1, Gmip, Ssh1, Dym, Slc27a5,
Samd7, Fbf1, Pkmyt1, Grm3, Dr1, Ccl5, Sec16a, Sars2, C9ORF114, Siglecg, Rph3al, Cdca2, Esrp1, Arhgap19, Ankrd44, Ager, Fadd, Dcaf5, Cav2, Chek2, Astl, Sgsh, Slc9a4, Slc30a7, Eed,
Snx5, Rab20, Zfp428, Mdfic, Pias4, Rgs3, Gimap8, Dact2, Zbtb33, Alg6, Pth2r, Il1rapl2, Myo3b, Adam17, Aqp8, Man2b1, Srp54a, Bmp8a, Hic1, Hsd17b6, Ppef1, Cercam, Polr1h, Srms, Tbc1d19,
Ankra2, Trpc5, Gdf5, Agbl4, Gpkow, Samd4b, Arid4b, Gstm2, Prpf38a, Grm2, Yju2, Yipf2, Bmal2, Myo9b, Serp2, Adam7, Slc14a2, Srp14, Arfip2, Hif1a, Mapk14, Nfatc4, Trps1, Lyar, Osgin2,
Tcof1, Wwtr1, Cxcr1, Tnnt3, Elf2, Ctsg, Slc49a4, Zswim7, Klf5, Irx6, Uimc1, Uchl5, Cnpy4, Cd44, Ptrh1, Hgf, Psmd9, Fbxo41, Lrit2, Tbx3, Tgfb3, Lima1, TCTE3, Scn11a, ZNF43,
Ccdc39

Down-regulated or lower (300):
Abhd4, Acads, Acadsb, Accs, Acmsd, Acsm5, Actl7b, Actr5, Adam28, Adamts10, Adat1, Ahsg, Aldh1l1, Amtn, Amy2b, Angel2, Ano1, Anxa9, Ap4m1, Arhgap22, Arhgap24, Armc7, Asb11, Atad5, Atp2c1,
Axin1, B3galt5, Baiap3, Batf3, Birc3, Boll, C10ORF11, C14ORF166, C14ORF37, C14ORF39, C16ORF52, C1galt1, C1ORF234, C20ORF141, C20ORF196, C8ORF58, Cachd1, Cacna1c, Calr3, Ccdc127, Cd5l, Cd82, Cd8b1, Chst3, Clca2,
Clec14a, Cmpk1, Cndp1, Col4a5, Coq7, Ctnnal1, Ctps1, Ctrl, Cyp1b1, CYP2C18, Cyp2e1, Dclre1b, Ddx19b, Ddx52, Decr1, Derl3, Det1, Dhfr, Dhrs13, Dhrs7c, Dlec1, Dnajb4, Dnm2, Dscam, Dtd1,
Dync1h1, Ebp, Enpp4, Entpd2, Fabp3, Fah, FAM127A, Fbp1, Fbxo5, Fbxo8, Fibp, Fkbp9, Flt1, Foxi3, Fpgs, Frrs1, Gabrg1, Gast, Glb1l, Glo1, Glyat, Golgb1, Gp1ba, Gpat3, Gpr101,
Gpr75, Gpx7, Gstcd, Gtf2a1, Hadhb, Hapln2, Haus1, Hectd3, Hspb8, Idh2, Ift122, Ift52, Il27ra, Immp2l, Impg2, Inpp5a, Itgb1, Kctd10, Kctd9, KIAA0040, Kirrel2, Lamp2, Ldlr, Lhfpl3, Liph,
Lmod2, LOC100129924, Lonp2, Lrrc20, Lrrc36, Lrrtm2, Ly6g6d, Mael, Ebf3, Mark4, Mcm8, Mepce, Mfsd6l, Mmel1, Mmp13, Mmp15, Mmp7, Morn3, Mpnd, Ms4a7, Msl1, Musk, Mycbpap, Nanp, Nans,
Napepld, Nat1, NAT6, Nbas, Nck2, Ncoa4, Nfatc1, Nlrp9b, Npbwr1, Nr2c2ap, Nrip2, Nt5c3, Oas3, Oc90, Or2ag1, Or8i2, Ostc, Ovca2, Padi2, Pank2, Pappa2, Pbk, Pcbd1, Pcolce2, Pcsk6,
Pdc, Pdgfd, Pdgfrl, Pdk4, Pex6, Pi4k2b, Pik3r4, Pkd2l2, Pkn2, Pknox1, Pla1a, Plce1, Pld1, Pld5, Pnp, Poc1b, Polr2b, Ppih, Ppp4c, Ppp4r1, Ppy, Pramel13, Prc1, Prkca, Prpsap2,
Prss50, Psmg2, Pstpip2, Ptbp2, Pttg1ip, Pwp1, Rab13, Rala, Rassf8, Rassf9, Rbbp5, Rbbp6, Rbl2, Rbp3, Rcbtb2, Reep4, REG1B, Rfx6, Rgs9bp, Rhoc, Ric8b, Riok2, Rlbp1, Rnf216, Rtl3,
Samhd1, Sardh, Sbno2, Scg2, Scpep1, Sephs1, Sertad4, Sfr1, Sft2d2, Sh2d6, SIGLEC8, Slc15a5, Slc1a7, Slc24a4, Slc26a5, Slc30a10, Slc33a2, Slc34a1, Slc35a3, Slc45a2, Slc5a8, Slc6a4, Slc9a8, Snx20, Sox5,
Srebf1, Stoml2, Ston2, Styxl1, Sycp2, Syngr4, Taf4b, Tas1r3, Tas2r142-ps5, Tasp1, Tbc1d10c, Tcf7l1, Tchp, Teddm1a, Telo2, Tm4sf20, Tmbim1, Tmco1, Tmem186, Tmem215, Tmem219, Tmem53, Tmem79, Tmf1, Tmx3,
Tnfsf13b, Tnfsf14, Trex1, Trim50, Trnt1, Tspan7, Ttll12, Ube2t, Ufc1, Ugt2a3, Uqcrc2, Vars1, Vcl, Vps4b, Wdfy4, Wdr55, Zbtb5, Zbtb7c, Zfand2a, Zfand2b, Zfhx3, Zfhx4, Zfp276, ZNF205, Znrf4
